Organism: Homo sapiens
Source: KEA3, mentha library
Content: binding partners from mentha

Interacting proteins (86):
ABL1, ABL2, BCAR3, BCR, BLK, BLNK, CBL, CBLB, CD63, CD81, CD9, CLTC, CRK, CRKL, CSF2RA, DOK1, FES, FGR, GRAP, GRAP2, GRB10, GRB2, GRB7, HCK, HSH2D,
HSP90B1, IL7R, INPP5D, IRF3, JAK2, JAK3, KITLG, LCK, LYN, MATK, MPDZ, NCK1, NCK2, PDGFRA, PIK3CA, PIK3CG, PIK3R1, PIK3R2, PIK3R3, PKM, PLCG1, PLCG2, PTK6, PTPN11, PTPN12,
PTPN6, PTPRJ, PTPRO, PTPRU, RASA1, SH2B3, SH2D1A, SH2D1B, SH2D2A, SH2D3C, SH3BP2, SH3KBP1, SHB, SHC1, SHC2, SHC3, SHC4, SLA2, SOCS1, SOCS2, SOCS3, SOCS5, SOCS6, SRC, STAP1,
STAT1, STAT5B, SYK, TEC, TNS1, TNS2, TNS3, TXK, VAV3, YES1, ZAP70

Kinase: KIT (KIT proto-oncogene, receptor tyrosine kinase)
